# Congenital muscular dystrophy-respiratory failure-skin abnormalities-joint hyperlaxity syndrome

Organism: Homo sapiens
Source: Orphanet rare diseases and associated genes

A rare congenital muscular dystrophy characterized by neonatal hypotonia, life-threatening respiratory failure, and feeding difficulties, furthermore by delayed motor development, severe muscle weakness predominantly affecting axial muscles (leading to poor head control, rigid cervical spine, and severe scoliosis), generalized joint laxity with no or mild contractures, as well as dry skin with follicular hyperkeratosis. Serum creatine kinase is normal or slightly elevated. Muscle biopsy shows fiber size variability, rounded fibers with mild increase of endomysial connective tissue and adipose replacement, abundant minicore lesions, increase of centrally located nuclei, angular fibers, and cap lesions.

Associated genes (1):
- TRIP4 (thyroid hormone receptor interactor 4): disease-causing germline mutation(s), PMID:27008887

Identifier: ORPHA:486815
Parent terms: is a Congenital muscular dystrophy; is a Rare syndromic intellectual disability without multiple congenital anomalies/dysmorphic syndrome
